Organism: Pseudomonas aeruginosa PAO1
Source: Gene Ontology annotations
Aspect: molecular function
Evidence codes: IBA biological aspect of ancestor; IDA direct assay; IEA electronic annotation

Genes annotated directly (6):
- iscR (HTH-type transcriptional regulator): enables, IEA
- mutS (DNA mismatch repair protein MutS): contributes to, IBA
- nrdR (transcriptional regulator NrdR): enables, IBA
- PA2150 (non-homologous end joining protein Ku): enables, IDA PMID:20018881; IBA; IEA
- PA3263 (recombination associated protein RdgC): enables, IBA
- PA3849 (nucleoid-associated protein NdpA): enables, IBA

Further genes annotated to more specific terms (232):
acoR, aguR, algB, algR, algU, amgR, amrZ, argR, atuR, betI, bfmR, cbrB, chpD, cifR, copR, creB, cysB, desT, dnaA, dnr, eraR, exsA, fleQ, fleR, fruR,
fur, gacA, gbdR, gbuR, glcC, glmR, glpR, gltR, gntR, gpuR, himA, irlR, kdpE, lasR, metR, mexR, mexT, mifR, mmsR, mtlR, mutL, mutY, mvaT, nalC, nalD,
narL, nfxB, np20, ntrC, ohrR, oruR, PA0034, PA0120, PA0121, PA0133, PA0159, PA0167, PA0233, PA0248, PA0267, PA0272, PA0306, PA0367, PA0436, PA0477, PA0479, PA0487, PA0533, PA0564, PA0601,
PA0708, PA0739, PA0756, PA0797, PA0815, PA0816, PA0828, PA0876, PA0929, PA0942, PA1145, PA1157, PA1182, PA1196, PA1223, PA1226, PA1261, PA1269, PA1283, PA1290, PA1298, PA1309, PA1315, PA1335, PA1399,
PA1403, PA1413, PA1437, PA1490, PA1504, PA1520, PA1526, PA1570, PA1619, PA1627, PA1663, PA1759, PA1760, PA1836, PA1853, PA1864, PA1945, PA1961, PA2005, PA2020, PA2096, PA2115, PA2121, PA2196, PA2206,
PA2270, PA2354, PA2359, PA2447, PA2449, PA2479, PA2489, PA2511, PA2523, PA2551, PA2556, PA2588, PA2591, PA2601, PA2657, PA2665, PA2696, PA2704, PA2758, PA2780, PA2798, PA2834, PA2838, PA2848, PA2879,
PA2917, PA2957, PA3027, PA3034, PA3045, PA3077, PA3094, PA3122, PA3204, PA3215, PA3220, PA3225, PA3269, PA3321, PA3398, PA3423, PA3678, PA3711, PA3714, PA3771, PA3895, PA3898, PA3932, PA3973, PA4021,
PA4032, PA4070, PA4080, PA4094, PA4120, PA4145, PA4185, PA4203, PA4381, PA4396, PA4421, PA4596, PA4769, PA4787, PA4831, PA4878, PA4902, PA4906, PA4983, PA4984, PA5032, PA5059, PA5166, PA5189, PA5324,
PA5342, PA5382, PA5428, PA5437, PA5525, parR, pchR, pfeR, phhR, phoB, phoP, pilR, pmrA, pprB, pruR, psrA, ptxR, ptxS, pvdS, qscR, rbsR, rhlR, rocA1, roxR, rpoD,
rpoN, rpoS, rsaL, rtcR, vfr, vqsM, xylS

GO term: double-stranded DNA binding
Binding to double-stranded DNA.
Identifier: GO:0003690
Synonyms: dsDNA binding
Parent terms: is a DNA binding
Child terms with annotated genes: mismatched DNA binding (3); sequence-specific double-stranded DNA binding (230)
